Disease: congenital muscular dystrophy-dystroglycanopathy type A1
Species: Homo sapiens
Database: Alliance of Genome Resources disease annotations
Description: A congenital muscular dystrophy-dystroglycanopathy type A that has material basis in homozygous or compound heterozygous mutation in POMT1 on 9q34.13.
Identifier: DOID:0111237
Synonyms: cerebroocular dysplasia-muscular dystrophy syndrome; COD-MD syndrome; congenital muscular dystrophy dystroglycanopathy with brain and eye anomalies, type A1; HARD syndrome; hydrocephalus, agyria, and retinal dysplasia; MDDGA1
Parent terms: is a congenital muscular dystrophy-dystroglycanopathy type A
Evidence codes: IAGP association of genotype and phenotype; IEA electronic annotation

Associated genes (1):
- POMT1 (protein O-mannosyltransferase 1): implicated, IAGP | implicated via orthology, IEA based on rt (Dme)
